Arntl
Mus musculus (genes given as human orthologs), Harmonizome dataset JASPAR Predicted Mouse Transcription Factor Targets 2025

aryl hydrocarbon receptor nuclear translocator-like. The protein encoded by this gene is a basic helix-loop-helix protein that forms a heterodimer with CLOCK. This heterodimer binds E-box enhancer elements upstream of Period (PER1, PER2, PER3) and Cryptochrome (CRY1, CRY2) genes and activates transcription of these genes. PER and CRY proteins heterodimerize and repress their own transcription by interacting in a feedback loop with CLOCK/ARNTL complexes. Defects in this gene have been linked to infertility, problems with gluconeogenesis and lipogenesis, and altered sleep patterns. Several transcript variants encoding different isoforms have been found for this gene. [provided by RefSeq, Jul 2014] (NCBI Entrez Gene Database, 406)

Link: https://jaspar.elixir.no/matrix/MA0603.2
Set type: transcription factor
Association: target gene-transcription factor associations predicted using known transcription factor binding site motifs
Measurement: association by computational motif search

Genes (865):
PRAMEF7 KLK1 CWC22 VN1R5 ZNF34 SYCP3 H2AL3 ZNF429 KRTAP4-5 SSX4B CD300LF ZNF845 RNASE3 OR5B3 PPY PRL ZNF724 KRTAP4-3 OR2AG2 KLRC1 DEFA6 OR4C15 HSD3B1 ILF3 PRSS2
EIF1AY OR5P2 CDC5L PRDX5 CSTA HSPD1 AADACL4 SPNS1 TRIM5 CES2 LY6S LAMP1 NAPSA IGF2R NNT H2BC13 OXCT2 HSPE1 UGT1A7 GBP6 RNF7 ZNF780A CYP3A5 BGLAP MSANTD5
CD200R1 CDK4 MFSD1 PKN1 UBE2Q1 NXF2 MTHFR DYNLT2 WASHC2C FAM178B SLC20A1 GNPDA1 PCED1A APEX1 OSGEP GET3 HOOK2 ZFR2 DNAJC5 PTBP1 TOMT LAMTOR1 ACD SOAT2 CXCL3
CPLX3 DDX59-AS1 CHSY1 OR8K3 STS CCDC186 S100A9 TDRD9 LY6G6F FAM184B KRTAP11-1 SLC38A1 EPOP PCNX4 PUS3 DDX25 SERPINA6 FAM9B PPM1H SERPINB6 BAZ1B SYCP1 RIMOC1 FPR2 RBMY1D
RAD9A DVL2 UBAP2L KIAA0513 CD164 KLF15 UBE2B CLCN7 CLCN6 CNPPD1 RETREG2 ALOXE3 TCEAL6 GNS MUSK MORC2 SLCO1B1 CC2D1B LRFN4 SPPL3 ACOT1 TRMO CDHR5 EN2 SLC35B4
VPS16 ZMYM6 HEXA VAPB DYRK1B CUTA ARHGAP12 TMEM147 ARAP1 LRIG3 PRELID3A DPP7 MATR3 TRMT9B FABP9 KISS1 PIP4P1 PTPRA KCNG1 OR2T5 ENTPD4 ATXN3 TYRO3 ACACA TADA2A
GPR83 GTF2IRD2B DDTL DDX3X CCDC9 ACOX1 PRDM4 NUP50 MTRR MAPK1 MEX3D DHODH BCL2A1 VGLL4 CECR2 EGFL7 PRSS41 OR4X2 SERPINB9 PBLD AS3MT JPT2 LMBRD1 PIPOX LOC102724560
NLGN4Y USF2 FSTL4 MIEN1 GAREM2 MOCOS GPRIN1 TXNDC2 ABCA8 CNKSR3 CFDP1 MLXIPL NAT10 PODXL2 TIAM1 KRTAP5-2 CIART PRMT1 SAMD13 HSD17B4 CEACAM21 RMND5B AP5Z1 SEPTIN9 METTL13
SCAF1 ASIC1 TAS2R10 FANCF GAS2 BTBD9 ETF1 MGARP AGPAT5 ZNF582 PTPRU DUSP12 TMT1A U2SURP WWP2 SLC6A15 RBM28 SYT13 IFIT3 TEX14 POLR3D CERS6 MRGPRE MMRN2 FN3KRP
LGALS14 PLA2G6 PCDHA6 PHLDA2 SPAM1 OR5AN1 GATM SOST ADAR TM2D3 MIEF2 DERL1 H1-6 TRIM55 OR4A16 SLC38A7 PAICS COASY GALK1 RIOK2 ATAD3A INO80 CCDC88C SLC7A2 AATF
COPS7A CCDC116 KLF11 PLP2 LOC107987479 FADD MAGEA10 TFDP1 STX7 G6PC1 RDH16 TNFAIP1 IFT20 MVB12B ANG IRGM MRPL54 VN1R4 OR4B1 NLRP4 GZF1 OR8H3 WHR1 DXO OR10A3
ADH5 METTL3 SIM2 TNFSF18 CLCA4 ATAT1 GTF2H1 HPS5 BAX AMDHD2 NAA40 VPS26A ARFGEF2 SLC51A FOXRED2 HSPBAP1 TNPO2 CFAP57 EBNA1BP2 STMN1 PTPRS TUG1 SCAMP3 TBC1D13 ZNF510
SNRPA RCBTB1 TMEM266 NRG4 FLCN EPG5 USP32 DNAJC8 CSTB SGK3 CREBRF TRPM7 SAE1 FAM217B LACTB2 LZTFL1 ZDHHC8 CRAT MPP2 TNFAIP3 RAB11FIP1 MTMR2 SLC12A8 SUPT16H DAZL
NAGPA ASB17 CFAP20 ASPSCR1 GGA2 HDGF SENP8 MYO9A RAB31 NAT8 HNRNPH2 GDF9 UQCRQ TRMT2A RANBP1 NEURL1 ZEB2 CRISPLD2 VASH2 CTHRC1 PLIN4 CIMIP1 LRP5 CCDC125 CPNE3
NAA50 ATP6V1A RNASEH1 ATP6V0D1 FN3K PROZ IGF2BP1 FASTKD3 NUDCD3 ANKFY1 ZSCAN22 FLACC1 TELO2 JPH1 RRAGB PTPDC1 MFF ASXL2 KCNH8 CDK2 SIRT2 NOP2 RANBP2 CFL2 SEC22A
NUDT16 CDK6 HDAC2 SGTA GAA ZFYVE26 MPP3 LOC102724023 DCTN5 MED23 DIRAS1 SIGMAR1 EPN1 GDNF RRAGC MSMB CTAG1B CCDC73 MANBAL C1QTNF2 ZNF512 OAF SRMS E2F7 XPNPEP1
SRFBP1 UBXN11 WDR88 ADORA3 MYH7B TMIGD3 ZNF775 TRAPPC5 PRR3 GNL1 OXA1L RSPH4A FKBP6 LAMTOR4 SOX8 EXOSC1 ZDHHC16 TMEM209 SSMEM1 HOXB9 GOLT1A LMLN HUS1 ENPEP NUP210
HNRNPA1 OR5M9 REP15 UBALD1 H2BC4 DYNLRB2 FZR1 FBF1 SOAT1 TMEM8B ITPRID2 ARRDC4 IRAK4 PUS7L SIAH1 PCBP1 HNRNPH3 GYPE TEKT3 ROBO2 PARD6A STUB1 PPP1R1B AIRIM LYZL2
TBC1D12 PFKM CTIF KLHL35 TTC39A DGKH DDAH1 SLC25A37 PCDHB9 HLA-DMA TNS3 SMCR8 TOP3A HOXA4 PPARGC1B TLR1 COQ10B GALR3 REX1BD EVC2 PPCDC DMAC2 NOC3L SCO2 TTC32
TCF15 GBA1 ALG11 GALNTL6 SNX5 DEDD2 TMED6 FSAF1 GNPAT TFEB FEM1C JADE1 METAP1D SMYD2 CMTM8 VPS37B GATA3 PEDS1 SNTA1 SLC25A32 DCAF13 RORC TANK BCS1L ZNF142
ZNF512B B3GNT2 SLC15A4 SMOX BMP6 ADAT3 TMEM275 ZNF365 GSDMD SLC4A5 CDK1 AK1 TLCD3A VPS53 RIMBP2 SMIM40 GEMIN4 SLC25A15 OR5AU1 POLA2 NHLRC1 EIF3J FBH1 TLR9 FGD3
TFF1 FABP3 SDF4 TEN1 SAMD12 SHISA8 EARS2 UBFD1 ZNRD2 ADCK5 UBIAD1 SACK1F KPTN VWA5B2 APOC3 PDIA5 SH3KBP1 PHF7 MAGI1 HELT NAGK SPTBN4 SNX8 PEX5L FKBP11
RDM1 SLC43A1 PRRG4 PITRM1 SCAMP1 MYDGF ZNF593 GUK1 PPP1R2B LCE5A PWP1 TAF5L RHEBL1 HHIPL1 DHX40 HYOU1 GSDMC TEX13B FRMD8 APLN FUNDC2 SAP30 CUL4A PCID2 KLF4
PIP4K2C FLT4 SLC7A5 GMFB BEX4 MRPL13 LRRC31 XRCC5 ADAP2 LPIN3 KCND1 TIE1 ECHS1 INSC HSD17B8 PGM2L1 RRAGD GSTM1 DCUN1D1 APBA1 IL9 PPP2R5C MRPL55 MAPRE1 PSMA7
CCDC126 FARS2 LYRM4 GABARAPL2 SCN8A AHR ASCL2 CHEK2 SLC25A40 FBXO9 MED20 BYSL SMNDC1 IPO11 SH3BP5 SLC25A31 SMIM38 BRIP1 TOMM20 BCKDHA SANBR CYP4F8 EXOSC5 SFXN3 CLN5
BCL7B KRTAP4-1 TAAR2 RPL36AL PLAAT1 ASS1 PLEKHA4 OTOP1 GNA13 MTSS2 AIMP1 TBCK IRS4 IQCN DNAJC1 CALR3 LRIG1 CHKB BMP7 ZNF45 NMU F2RL1 STK40 FDX1 MYEF2
PCDHB16 NPW CD2 BHLHE40 LMBR1 APBA3 DPY19L3 SGPP2 CLEC6A NDUFAF7 CEBPZ CMPK2 CRYGA KCNJ12 RNF125 H6PD AKAP12 DYNLT4 TIFA SPAG8 TAS2R13 MSI2 CD24 RAD51C TAF4B
CLTA OR5F1 RNF145 SPMAP2L VDAC1 NARS2 ADAM12 ST6GALNAC1 FLAD1 TMEM238L LRPPRC TMEM43 CHCHD4 SIDT1 GATB ETS1 GZMB TRIM65 DIS3L2 CLDN11 HNRNPR GALNT12 SART1 DCPS SLPI
CENATAC CDX2 RNF212 DDO FNBP4 GRIFIN CTC1 TMEM140 EPSTI1 LSM7 KCNN4 SPPL2B ATP6V0B AIFM2 SH3BP5L ZNF672 MAP3K2 CNRIP1 ENOPH1 UBL4A POU2AF2 IKBKB RGL3 BEND6 SPDL1
ANP32B POLG2 ANKRD39 SNPH OR5H15 TIMM10B RFLNA CDNF EPS15L1 ATXN7L2 SLFN12L CATSPER3 UGT1A3 PDPK1 CBR3 TTK DUSP5 NCAPG SCLT1 AKAP10 CLIC6 ECPAS PPT1 SPATA31D4 MTX3
YBX3 ISCA1 MGAM MAP3K4 TAF9B SIGLEC9 AAAS CRACR2B BBC3 CBX8 OR7C2 HPGDS POLR1A RSL1D1 VPS51 TMEM98 UROD CATSPERG MSH5 GNPDA2 TESK2 CSF2RB ADO GDPGP1 CIB1
SLC67A1 SHISAL2A MAP3K20 PARP12 ZIK1 SLC2A7 RPLP2 NEUROD1 KLHL20 WDR77 ACHE PROM2 GPNMB H4C15 TMED10 MIIP PDHB POLD1 TCP10L ACAA2 GADD45B FRAS1 CENPS-CORT WWOX RGS1
BPIFA1 LFNG DUSP9 CHST8 OBP2B PLOD3 SLC60A1 TMED1 SSTR5 CRY1 FTCD NR4A3 PPM1D CACNA2D4 NYX MOGAT2 USP36 OR2AK2 GAS2L3 PCBP4 CAMSAP2 IFNA7 PSME2 CLEC4C PDE5A
CEP41 SUN3 UHRF1 RMND5A MAMDC2 PPEF2 EDEM3 ECHDC2 PTPRB FPGS OR2AJ1 TMEM255B CYP4F2 SYT8 FRMD6 G2E3 KCND3 JUN LAMA4 REG4 CCDC141 SH3BGRL LIN7B LONRF2 CCDC112
NCAPG2 ARC LRRC39 APLP1 ALAD NLRP9 OR4E1 KCNA10 CIMIP4 VKORC1L1 ST20-MTHFS NDUFC2 FAM228A CEP85 CADM4
